Organism: Candida dubliniensis CD36
Source: Gene Ontology annotations
Aspect: molecular function
Evidence codes: IEA electronic annotation

Genes annotated directly (1):
- ECM42 (glutamate N-acetyltransferase): enables, IEA

GO term: L-glutamate N-acetyltransferase activity, acting on acetyl-L-ornithine as donor
Catalysis of the reaction: N2-acetyl-L-ornithine + L-glutamate = N-acetyl-L-glutamate + L-ornithine.
Identifier: GO:0004358
Synonyms: 2-N-acetyl-L-ornithine:L-glutamate N-acetyltransferase activity; acetyl-L-glutamate:acetyl-L-ornithine transacetylase activity; acetylglutamate-acetylornithine transacetylase activity; acetylglutamic-acetylornithine transacetylase activity; acetylornithine glutamate acetyltransferase activity; alpha-N-acetyl-L-ornithine:L-glutamate N-acetyltransferase activity
Parent terms: is a L-amino-acid N-acetyltransferase activity
